Organism: Homo sapiens
Source: TFLink, small-scale evidence

Targets (17):
- BRD7 (bromodomain containing 7): chromatin immunoprecipitation assay, inferred by curator [GTRD, ReMap, TRRUST]; PMID 27924024, 29087512, 29126285, 16792505
- RYR2 (ryanodine receptor 2): chromatin immunoprecipitation assay, inferred by curator [HTRI, ReMap]; PMID 29126285, 22900683, 12909625
- CBX5 (chromobox 5): chromatin immunoprecipitation assay, inferred by curator [GTRD, ReMap, TFactS_via_DoRothea]; PMID 22761861, 29126285, 27924024, 12909625
- BRCA1 (BRCA1 DNA repair associated): chromatin immunoprecipitation assay, inferred by curator [GTRD, HTRI, ReMap, TFactS_via_DoRothea, TRRUST]; PMID 29126285, 19466541, 22761861, 27924024, 29087512, 22900683 and 1 more
- DEPDC5 (DEP domain containing 5, GATOR1 subcomplex subunit): chromatin immunoprecipitation assay, inferred by curator [GTRD, ORegAnno, ReMap]; PMID 22951020, 29126285, 27924024, 26578589
- UXT (ubiquitously expressed prefoldin like chaperone): chromatin immunoprecipitation assay, inferred by curator [GTRD, ReMap, TFactS_via_DoRothea]; PMID 22761861, 29126285, 27924024, 12909625
- PTGS1 (prostaglandin-endoperoxide synthase 1): chromatin immunoprecipitation assay, inferred by curator [GTRD, TFactS_via_DoRothea]; PMID 10998368, 22761861, 27924024
- BECN1 (beclin 1): chromatin immunoprecipitation assay, inferred by curator [GTRD, ReMap, TRED]; PMID 29126285, 27924024, 17202159
- RBBP8 (RB binding protein 8, endonuclease): chromatin immunoprecipitation assay, inferred by curator [GTRD, TFactS_via_DoRothea]; PMID 22761861, 27924024, 12909625
- CYC1 (cytochrome c1): chromatin immunoprecipitation assay, inferred by curator [GTRD, ReMap, TRRUST]; PMID 10998368, 29087512, 29126285, 27924024
- SUZ12 (SUZ12 polycomb repressive complex 2 subunit): chromatin immunoprecipitation assay, inferred by curator [GTRD, ReMap, TRED]; PMID 29126285, 27924024, 17202159
- IL13 (interleukin 13): chromatin immunoprecipitation assay, inferred by curator [GTRD, ReMap, TRRUST]; PMID 22981205, 29087512, 29126285, 27924024
- RBBP4 (RB binding protein 4, chromatin remodeling factor): chromatin immunoprecipitation assay, inferred by curator [GTRD, HTRI, ReMap, TFactS_via_DoRothea]; PMID 29126285, 22761861, 27924024, 22900683, 12909625
- APAF1 (apoptotic peptidase activating factor 1): chromatin immunoprecipitation assay, inferred by curator [GTRD, ReMap, TFactS_via_DoRothea, TRRUST]; PMID 29126285, 22761861, 17600109, 27924024, 29087512
- STEAP1 (STEAP family member 1): chromatin immunoprecipitation assay, inferred by curator [GTRD, ORegAnno, ReMap]; PMID 22951020, 29126285, 27924024, 26578589
- E2F1 (E2F transcription factor 1): chromatin immunoprecipitation assay, inferred by curator [GTRD, ReMap, TFactS_via_DoRothea, TRRUST]; PMID 29126285, 18562691, 22761861, 27924024, 16107498, 29087512
- PCLAF (PCNA clamp associated factor): chromatin immunoprecipitation assay, inferred by curator [GTRD, ReMap, TRRUST]; PMID 29126285, 29087512, 23593430, 27924024

Transcription factor: E2F6 (E2F transcription factor 6)
